GW830899A
Homo sapiens, Probes & Drugs

Targets (42):
- AAK1 (AP2 associated kinase 1): inhibitor; biochemical pActivity 6.39
- ABL1 (ABL proto-oncogene 1, non-receptor tyrosine kinase): inhibitor; biochemical pActivity 5.89
- ACAD11 (acyl-CoA dehydrogenase family member 11): inhibitor; biochemical pActivity 5.69
- ADCK1 (aarF domain containing kinase 1): inhibitor; biochemical pActivity 6.06
- AURKA (aurora kinase A): inhibitor; biochemical pActivity 6.02
- BMP2K (BMP2 inducible kinase): inhibitor; biochemical pActivity 5.97
- CAMK2D (calcium/calmodulin dependent protein kinase II delta): inhibitor; biochemical pActivity 6.37
- CAMK2G (calcium/calmodulin dependent protein kinase II gamma): inhibitor; biochemical pActivity 6.34
- CAMKK2 (calcium/calmodulin dependent protein kinase kinase 2): inhibitor; biochemical pActivity 5.66
- CDK7 (cyclin dependent kinase 7): inhibitor; biochemical pActivity 6.25
- CSNK2A1 (casein kinase 2 alpha 1): inhibitor; biochemical pActivity 5.81
- CSNK2A2 (casein kinase 2 alpha 2): inhibitor; biochemical pActivity 5.92
- CSNK2A3 (casein kinase 2 alpha 3): inhibitor; biochemical pActivity 5.81
- EGFR (epidermal growth factor receptor): inhibitor; biochemical pActivity 5.67
- EPHA4 (EPH receptor A4): inhibitor; biochemical pActivity 5.9
- EPHA5 (EPH receptor A5): inhibitor; biochemical pActivity 5.96
- ERCC2 (ERCC excision repair 2, TFIIH core complex helicase subunit): inhibitor; biochemical pActivity 6.33
- FER (FER tyrosine kinase): inhibitor; biochemical pActivity 6.03
- FLT3 (fms related receptor tyrosine kinase 3): inhibitor; biochemical pActivity 6.93
- FLT4 (fms related receptor tyrosine kinase 4): inhibitor; biochemical pActivity 5.81
- GAK (cyclin G associated kinase): inhibitor; biochemical pActivity 6.28
- GSK3A (glycogen synthase kinase 3 alpha): inhibitor; biochemical pActivity 6.28
- GSK3B (glycogen synthase kinase 3 beta): inhibitor; biochemical pActivity 6.1
- KDR (kinase insert domain receptor): biochemical pActivity 5.35
- MAP3K11 (mitogen-activated protein kinase kinase kinase 11): inhibitor; biochemical pActivity 5.7
- MAPK1 (mitogen-activated protein kinase 1): inhibitor; biochemical pActivity 6.09
- MAPK14 (mitogen-activated protein kinase 14): inhibitor; biochemical pActivity 6.04
- MARK2 (microtubule affinity regulating kinase 2): inhibitor; biochemical pActivity 5.81
- MARK3 (microtubule affinity regulating kinase 3): inhibitor; biochemical pActivity 5.79
- MARK4 (microtubule affinity regulating kinase 4): inhibitor; biochemical pActivity 5.89
- NQO2 (N-ribosyldihydronicotinamide:quinone dehydrogenase 2): inhibitor; biochemical pActivity 6.26
- PAK4 (p21 (RAC1) activated kinase 4): inhibitor; biochemical pActivity 5.83
- PDXK (pyridoxal kinase): inhibitor; biochemical pActivity 6.21
- PKN3 (protein kinase N3): inhibitor; biochemical pActivity 5.68
- PRKAA1 (protein kinase AMP-activated catalytic subunit alpha 1): inhibitor; biochemical pActivity 6.04
- PRKACB (protein kinase cAMP-activated catalytic subunit beta): inhibitor; biochemical pActivity 5.78
- PRKAG1 (protein kinase AMP-activated non-catalytic subunit gamma 1): inhibitor; biochemical pActivity 5.99
- PRKCQ (protein kinase C theta): inhibitor; biochemical pActivity 5.99
- PTK2 (protein tyrosine kinase 2): inhibitor; biochemical pActivity 6.19
- SIK2 (salt inducible kinase 2): inhibitor; biochemical pActivity 5.87
- TNK2 (tyrosine kinase non receptor 2): inhibitor; biochemical pActivity 6.26
- ULK3 (unc-51 like kinase 3): inhibitor; biochemical pActivity 5.99
